PITX1 (paired like homeodomain 1)
Homo sapiens, ChEA3 tissue library, all tissues

Content: genes co-expressed with the factor in samples of this tissue

Co-expressed genes (300):
FCRLB, KRT13, CYSRT1, RHCG, ZNF688, SLC25A48, GBP6, HMGN1P14, RP11-93O17.2, KRT15, KRT4, CDKN2A, TGM3, CSTA, TMPRSS11D, CAPN14, TMPRSS11A, GBP1P1, MTHFD2P1, KLLN, RPS3AP46, TIMM50, KLK12, TGM1, SLC60A2P1,
HTATSF1P1, NABP1, SULT1A1, RP11-628J14.1, SCYL3, TMPRSS11E, MUC21, TACSTD2, RHOD, KLK13, CRNN, LY6D, CHST5, ZNF414, PDGFA, GPR35, UBTFL9, LPIN3, FGF8, RP11-113I24.1, COMTD1, RHOV, DCUN1D3, LRRC69, GPR85,
EMX2, PCNX2, SPRR1A, RP5-928E24.4, SERPINB13, SHOX, RP11-354K4.1, RP11-43P5.1, GRHL3, SLURP1, GIPC1, EVPL, SPATA4, CSTB, PPP1R14B, NTNG1, NOG, PPM1N, PKP3, HSPB1, PCDHB1, PPL, DUOXA1, DNAJB5P1, UBE2S,
RAB12, RP11-179A10.2, SPRR2A, TMEM238, IRF2BPL, ELL3, HEPACAM, ALYREF, RP11-24B13.2, ARID3A, RNF122, BPNT1, TMPRSS11B, MBD3, MTA2, SPINK7, MAST4, SPRR3, A2ML1, FOXD2, CTD-2299E8.1, RP11-38O23.4, KRT78, RPGRIP1, AHDC1,
MEF2B, SERPINA9, COMMD4, MARCKSL1P2, ZMYND19, RNASEH2B, KCNJ2, SIGLEC10, MMACHC, RPS5, RP11-154D6.2, MIX23, CPEB1, SFN, MZT2B, JUP, GADD45GIP1, GJD3, MYO15A, GCM1, LYPD3, SLC25A10, AC008686.1, TAS1R3, USF1,
ZNF768, COL7A1, VDAC1P8, COLEC10, LIPH, RP11-290O12.1, CFAP251, MRPL23, CDC42EP1, ZNF578, FGF18, NME2, C6orf132, AC073055.2, GPLD1, UBE2M, BCDIN3D, RPS6KA6, MRPL12, TRIM41, SLC2A4RG, DSG3, POLR2L, MYO3B, IQGAP3,
DMWD, THOP1, CDKL1, CTU1, ATP1A1, ATAD3A, PRSS22, PPARA, SYT12, PLEKHA3, RPSAP48, ZNF598, ISOC2, AKT1S1, SPINK5, GJB5, PPDPF, OSBPL6, MEMO1, SAPCD2, KXD1, SRM, ECI1, HOXA5, IBA57,
CRYBG2, TEDC1, TRIP6, MRPL4, BTBD7P1, RP11-484L7.1, LRRC37A, SAMD11, PGBD4, C19orf33, SENP2, CLUH, SACK1H, RP11-358L22.2, LRTM1, HOXA11, PHLDA3, LYPD4, ECM1, H2AX, DVL1, U2AF2, FEM1A, SHB, RNF187,
IRAK1, MAP2K2, EPS8L1, LAD1, FADS3, SCRIB, SCUBE1, RRP1, SPATA17, IL20RB, RHD, NDUFS6, EIF5AL1, EI24, PPIL6, KCNJ3, TRIM29, DPP9, CDT1, EEF1A1P31, RP11-112J1.1, RP11-350G24.2, APOBEC3D, Z97634.3, RPS2,
SF3A2, NR2F6, ZNG1C, ZNF787, PLD5, SDC3, HOXC11, NIBAN2, ZNHIT1, CENPB, SH3GL1, MRPS34, ADAM15, CNR2, PLCD3, PKMYT1, GJD2, DDX54, ABC7-42418200C9.1, AC091493.1, FIS1, PAX9, SCAF1, PRSS27, IER5L,
MORC2, RIN1, MMAB, CLTB, LPAR3, CCNI2, FOXF1, AC006509.7, NAA10, ISL2, DUS1L, TMEM250, MAB21L4, AURKAIP1, MYBBP1A, ARHGEF10, SULT2B1, CNFN, PLAG1, HOXC13, WFDC1, LRRC45, NEUROD2, ALG14, XYLT2,
CACNA1A, FBXL17, LONP1, PGP, RSKR, GAPDHP72, YY1, TBX1, PRELID1, RP4-569D19.5, GJB3, E2F1, ENDOU, TOMM40, YIPF2, NEK8, SPRR1B, ZNF703, RPL32, ZNF750, DYNC2I2, CAPNS2, CC2D1A, MARVELD2, RPUSD1
